GO term: dioxygenase activity
Species: Gallus gallus
Database: Gene Ontology annotations
Description: Catalysis of the incorporation of both atoms of molecular oxygen (O2) into the substrate.
Identifier: GO:0051213
Parent terms: is a oxidoreductase activity
Child terms with annotated genes: oxidoreductase activity, acting on single donors with incorporation of molecular oxygen, incorporation of two atoms of oxygen (16); 2-oxoglutarate-dependent dioxygenase activity (56)
Aspect: molecular function
Evidence codes: IEA electronic annotation

Genes annotated directly (1):
- ALKBH3 (alkB homolog 3, alpha-ketoglutaratedependent dioxygenase): enables, IEA

Further genes annotated to more specific terms (71):
KDM6A, KDM2A, KDM4C, CDO1, KDM3A, ALKBH5, PTGS2, RAD23A, METTL4, A0A8V1AGA3, PLOD1, HSPBAP1, BCO2, RSBN1, P4HB, KDM8, FTO, ADO, HPD, MINA, RAD23B, ALKBH2, P3H2, PHF2, JMJD6,
BBOX1, ALKBH8, KDM3B, HAAO, EGLN1, P4HA3, KDM4B, KDM2B, P4HTM, TET2, P4HA2, TMLHE, IDO2, KDM5A, ASPH, JMJD4, PTGS1, ADI1, JMJD7, TET1, KDM4A, ALKBH1, KDM7A, BCO1, PLOD2,
P3H1, METTL3, EGLN3, ALOX15B, OGFOD1, RIOX1, KDM1A, P3H3, PHYH, HIF1AN, HGD, RPE65, KDM5B, ALOX5, TET3, TYW5, HPDL, OGFOD2, ALKBH4, P4HA1, TDO2
